Organism: Mus musculus
Source: Gene Ontology annotations
Aspect: molecular function
Evidence codes: IBA biological aspect of ancestor; IEA electronic annotation; ISO sequence orthology

Genes annotated directly (4):
- Gfra1: enables, ISO; IEA
- Ntrk1: enables, IEA; IBA
- Ntrk2: enables, IEA; ISO
- Ntrk3: enables, IEA; IBA; ISO

Further genes annotated to more specific terms (1):
Sort1

GO term: neurotrophin receptor activity
Combining with a neurotrophin, any of a family of growth factors that prevent apoptosis in neurons and promote nerve growth, and transmitting the signal to initiate a change in cell activity.
Identifier: GO:0005030
Parent terms: is a signaling receptor activity
Child terms with annotated genes: nerve growth factor receptor activity (2); brain-derived neurotrophic factor receptor activity (1)
